# autosomal recessive cerebellar ataxia

Organism: Xenopus tropicalis
Source: Alliance of Genome Resources disease annotations
Evidence codes: IEA electronic annotation

A cerebellar ataxia that has material basis in autosomal recessive inheritance.

Associated genes (2):
- thg1l (tRNA-histidine guanylyltransferase 1-like): implicated via orthology, IEA based on THG1 (Sce)
- ufm1 (ubiquitin-fold modifier 1): implicated via orthology, IEA based on Ufm1 (Dme)

Further genes annotated to more specific terms (75):
agtr1, ankfy1, ano10, aptx, atcay, atg5, atg7, atm, atp8a2, atr, bak1, bax, ca8, coa7, coq8a, coq8b, cwf19l1, fxn, gdap2, grid2, grm1, hdac4, hsp70, hspa1a, hspa1b,
hspa1l, hspa2, hspa8, ifng, il6, mre11, pcna, pik3r5, pitrm1, pmpca, pnkp, prdx3, rubcn, sacs, scyl1, setx, sil1, skor2, slc9a1, snx13, snx14, snx25, sptbn2, stub1, syne1,
syt14, tdp1, tdp2, tp53, tp63, tp73, tpp1, tubb, tubb1, tubb2b, tubb3, tubb4a, tubb4b, tubb6, twnk, uba5, vldlr, vps13a, vps13c, vps13d, vps41, vwa3b, wdr81, wwox, xrcc1

Identifier: DOID:0050950
Parent terms: is a autosomal recessive disease; is a cerebellar ataxia
Child terms with annotated genes: early-onset ataxia with oculomotor apraxia and hypoalbuminemia (1); Charlevoix-Saguenay spastic ataxia (2); cerebellar ataxia, impaired intellectual development, and dysequilibrium syndrome (11); autosomal recessive spinocerebellar ataxia 10 (1); ataxia-oculomotor apraxia 3 (1); Cayman type cerebellar ataxia (1); primary coenzyme Q10 deficiency 4 (2); autosomal recessive spinocerebellar ataxia 28 (1); autosomal recessive spinocerebellar ataxia 29 (1); autosomal recessive spinocerebellar ataxia 30 (1); autosomal recessive spinocerebellar ataxia 31 (1); autosomal recessive spinocerebellar ataxia 32 (1); autosomal recessive spinocerebellar ataxia 34 (1); Valence-Farazi cerebellar ataxia syndrome (1); autosomal recessive spinocerebellar ataxia 16 (1); autosomal recessive spinocerebellar ataxia 18 (1); autosomal recessive spinocerebellar ataxia 15 (1); autosomal recessive spinocerebellar ataxia 14 (1); autosomal recessive spinocerebellar ataxia 7 (1); autosomal recessive spinocerebellar ataxia 12 (1); autosomal recessive spinocerebellar ataxia 2 (1); autosomal recessive spinocerebellar ataxia 13 (1); autosomal recessive spinocerebellar ataxia 11 (1); autosomal recessive spinocerebellar ataxia 17 (1); autosomal recessive spinocerebellar ataxia 19 (1); autosomal recessive spinocerebellar ataxia 20 (3); mitochondrial DNA depletion syndrome 7 (1); Marinesco-Sjogren syndrome (1); autosomal recessive spinocerebellar ataxia 25 (1); autosomal recessive spinocerebellar ataxia 26 (1); ataxia-oculomotor apraxia 4 (1); autosomal recessive spinocerebellar ataxia 21 (1); autosomal recessive spinocerebellar ataxia 4 (3); autosomal recessive spinocerebellar ataxia 23 (1); autosomal recessive spinocerebellar ataxia 22 (1); autosomal recessive spinocerebellar ataxia 24 (1); autosomal recessive spinocerebellar ataxia 27 (1); autosomal recessive spinocerebellar ataxia 8 (1); ataxia telangiectasia (20); Friedreich ataxia (2); Autosomal Recessive Spinocerebellar Ataxia with Axonal Neuropathy (3)
